Relations of Homo sapiens INTS10 in curated interaction databases, through Pathway Commons

INTS10 interacts with ACTBL2 (IntAct/BioGRID) [PMID 28514442]; C9orf78 (BioGRID) [PMID 35241646]; CLU (IntAct) [PMID 31413325]; DHX15 (DIP) [PMID 18562274]; DISC1 (IntAct) [PMID 31413325]; ERCC3 (DIP) [PMID 18562274]; ERH (IntAct/BioGRID) [PMID 24981860]; ESR1 (IntAct/BioGRID) [PMID 31527615]; ESR2 (BioGRID) [PMID 29509190]; FEM1A (BioGRID) [PMID 33961781]; GATA4 (BioGRID) [PMID 35182466]; GTF2B (DIP) [PMID 18562274]; GTF2F2 (DIP) [PMID 18562274]; GTF2H1 (DIP) [PMID 18562274]; H4C1 (BioGRID) [PMID 30804502]; H4C11 (BioGRID) [PMID 30804502]; H4C12 (BioGRID) [PMID 30804502]; H4C13 (BioGRID) [PMID 30804502]; H4C14 (BioGRID) [PMID 30804502]; H4C15 (BioGRID) [PMID 30804502]; H4C16 (BioGRID) [PMID 30804502]; H4C2 (BioGRID) [PMID 30804502]; H4C3 (BioGRID) [PMID 30804502]; H4C4 (BioGRID) [PMID 30804502]; H4C5 (BioGRID) [PMID 30804502].
INTS10 interacts with H4C6 (BioGRID) [PMID 30804502]; H4C8 (BioGRID) [PMID 30804502]; H4C9 (BioGRID) [PMID 30804502]; HDGF (IntAct/BioGRID) [PMID 21907836]; INTS1 (IntAct/DIP/BioGRID) [PMID 16239144, 18562274, 20133760, 32647223]; INTS11 (IntAct/BioGRID) [PMID 16239144, 28396433, 32647223, 33548203]; INTS12 (DIP/BioGRID) [PMID 16239144, 18562274]; INTS13 (IntAct/BioGRID) [PMID 24981860, 28514442, 32647223, 33548203, 33961781]; INTS14 (IntAct/BioGRID) [PMID 24981860, 26496610, 28514442, 32647223, 33548203, 33961781]; INTS15 (IntAct) [PMID 33548203]; INTS2 (DIP/BioGRID) [PMID 16239144, 18562274, 26344197]; INTS3 (BioGRID) [PMID 16239144, 20133760]; INTS4 (IntAct/BioGRID) [PMID 16239144, 32647223, 33548203]; INTS5 (BioGRID) [PMID 16239144, 20133760]; INTS6 (DIP/BioGRID) [PMID 16239144, 18562274, 20133760, 34004147]; INTS7 (IntAct/BioGRID) [PMID 16239144, 32647223]; INTS8 (BioGRID) [PMID 16239144]; INTS9 (IntAct/BioGRID) [PMID 16239144, 32647223, 33548203]; MED17 (DIP) [PMID 18562274]; MED27 (DIP) [PMID 18562274]; MEOX2 (BioGRID) [PMID 32296183]; NECAB2 (IntAct/BioGRID) [PMID 32296183]; NELFA (DIP) [PMID 18562274]; NELFB (DIP) [PMID 18562274]; NELFCD (DIP) [PMID 18562274].
INTS10 interacts with NELFE (DIP) [PMID 18562274]; PGK2 (IntAct/BioGRID) [PMID 28514442, 33961781]; POLR2A (DIP/BioGRID) [PMID 16239144, 18562274]; POLR2B (DIP/BioGRID) [PMID 16239144, 18562274, 35271311]; POLR2C (IntAct/DIP/BioGRID) [PMID 18562274]; POLR2D (BioGRID) [PMID 16239144]; POLR2E (DIP/BioGRID) [PMID 16239144, 18562274, 35271311]; POLR2F (BioGRID) [PMID 35271311]; POLR2H (DIP/BioGRID) [PMID 16239144, 18562274]; POLR2J (DIP) [PMID 18562274]; POLR2K (BioGRID) [PMID 35271311]; PPP2CA (IntAct/BioGRID) [PMID 26496610, 35271311]; PRMT5 (DIP) [PMID 18562274]; RAF1 (IntAct/HPRD) [PMID 12620389]; RECQL5 (DIP) [PMID 18562274]; RNU12 (IntAct) [PMID 32647223]; RUNX1 (BioGRID) [PMID 28533407]; SEM1 (BioGRID) [PMID 16239144, 35271311]; SSRP1 (BioGRID) [PMID 35271311]; SUPT5H (DIP/BioGRID) [PMID 18562274, 29395067, 35271311]; SUPT6H (DIP) [PMID 18562274]; TCEA1 (DIP) [PMID 18562274]; TLE3 (BioGRID) [PMID 37689310]; TNIK (BioGRID) [PMID 32640226]; TUBB (IntAct) [PMID 33548203].
INTS10 interacts with ZEB1 (BioGRID) [PMID 34462429]; ZMYND8 (BioGRID) [PMID 31753913]; ZNF655 (IntAct/BioGRID) [PMID 32296183].
INTS10 is in a complex with BRCA2 (CORUM) [PMID 16239144]; INTS1 (IntAct/CORUM) [PMID 14681455, 16239144, 32647223, 32697989, 33548203]; INTS11 (IntAct/CORUM) [PMID 14681455, 16239144, 32647223, 32697989, 33548203]; INTS12 (IntAct/CORUM) [PMID 14681455, 16239144, 32647223, 32697989, 33548203]; INTS13 (IntAct) [PMID 14681455, 32647223, 32697989, 33548203]; INTS14 (IntAct) [PMID 14681455, 32647223, 32697989, 33548203]; INTS2 (IntAct/CORUM) [PMID 14681455, 16239144, 32647223, 32697989, 33548203]; INTS3 (IntAct/CORUM) [PMID 14681455, 16239144, 32647223, 32697989, 33548203]; INTS4 (IntAct/CORUM) [PMID 14681455, 16239144, 32647223, 32697989, 33548203]; INTS5 (IntAct/CORUM) [PMID 14681455, 16239144, 32647223, 32697989, 33548203]; INTS6 (IntAct/CORUM) [PMID 14681455, 16239144, 32647223, 32697989, 33548203]; INTS7 (IntAct/CORUM) [PMID 14681455, 16239144, 32647223, 32697989, 33548203]; INTS8 (IntAct/CORUM) [PMID 14681455, 16239144, 32647223, 32697989, 33548203]; INTS9 (IntAct/CORUM) [PMID 14681455, 16239144, 32647223, 32697989, 33548203]; LENG8 (CORUM) [PMID 16239144]; POLR2A (CORUM) [PMID 16239144]; POLR2B (CORUM) [PMID 16239144]; SAC3D1 (CORUM) [PMID 16239144]; SEM1 (CORUM) [PMID 16239144].